Organism: Caenorhabditis elegans
Source: WormEnrichr library RNAi Phenotypes WormBase 2018
Set type: genes associated with a phenotype

Genes (75):
- rpt-3 (putative 26S proteasome regulatory subunit 6B)
- rab-11.1 (Ras-related protein rab-11.1)
- rga-3 (Rho-GAP domain-containing protein)
- copz-1 (putative coatomer subunit zeta)
- nsf-1 (Vesicle-fusing ATPase)
- hsp-1 (Heat shock protein hsp-1)
- tomm-40 (Mitochondrial import receptor subunit TOM40 homolog)
- hmgs-1 (Hydroxymethylglutaryl-CoA synthase)
- rab-8 (Ras-related protein Rab-8A)
- csn-6 (COP9 signalosome complex subunit 6)
- atln-1 (GB1/RHD3-type G domain-containing protein)
- noca-1 (Non-centrosomal microtubule array protein 1)
- copa-1 (Coatomer subunit alpha)
- cct-6 (T-complex protein 1 subunit zeta)
- paa-1 (putative serine/threonine-protein phosphatase PP2A regulatory subunit)
- rpt-4 (putative 26S proteasome regulatory subunit 10B)
- szy-4 (Suppressor of ZYg-1)
- act-3 (Actin-3)
- ostd-1 (Dolichyl-diphosphooligosaccharide--protein glycosyltransferase subunit 2)
- copb-2 (putative coatomer subunit beta')
- dyn-1 (Dynamin)
- snap-1 (Alpha-soluble NSF attachment protein;C2H2-type domain-containing protein)
- lmn-1 (Lamin-1)
- sna-3 (NADAR domain-containing protein)
- srpa-68 (Signal recognition particle subunit SRP68)
- ptc-2 (pseudo)
- F29C6.1 (Glutaredoxin domain-containing protein;TCTP domain-containing protein)
- pcf-11 (CID domain-containing protein;Polyadenylation and cleavage factor homolog 11)
- copd-1 (putative coatomer subunit delta)
- cyk-4 (Rac GTPase-activating protein 1)
- sar-1 (Small COPII coat GTPase SAR1)
- ani-2 (Anillin-like protein 2)
- ran-1 (GTP-binding nuclear protein ran-1)
- Y32G9B.1 (DUF148 domain-containing protein;Ntox28 domain-containing protein;STI1 domain-containing protein)
- rab-1 (RAB family)
- dhc-1 (Dynein heavy chain, cytoplasmic)
- wee-1.3 (Membrane-associated tyrosine- and threonine-specific cdc2-inhibitory kinase wee-1.3)
- hmgr-1 (3-hydroxy-3-methylglutaryl coenzyme A reductase)
- sec-23 (Protein transport protein SEC23)
- lin-41 (Protein lin-41)
- ect-2 (Protein ECT2)
- tbg-1 (Tubulin gamma chain)
- tba-2 (Tubulin alpha-2 chain)
- act-4 (Actin;Actin-4)
- sec-12 (WD_REPEATS_REGION domain-containing protein)
- vha-1 (V-type proton ATPase 16 kDa proteolipid subunit c 1)
- snap-29 (Soluble NSF attachment protein 29)
- cap-1 (F-actin-capping protein subunit alpha)
- arf-1 (ADP-ribosylation factor 1-like 2)
- cct-5 (T-complex protein 1 subunit epsilon)
- npp-10 (Nuclear pore complex protein Nup98)
- tba-4 (Tubulin alpha chain)
- oops-1 (OOcyte Partner of Spe-11 (oops-1))
- arf-5 (ADP-ribosylation factor)
- snr-6 (putative small nuclear ribonucleoprotein E)
- rab-11.2 (Ras-related protein Rab-25)
- sec-24.1 (Protein transport protein Sec24C)
- E03H4.8 (COPA/B second beta-propeller domain-containing protein)
- dlc-1 (Dynein light chain 1, cytoplasmic)
- act-2 (Actin-2)
- F21D5.7 (Signal recognition particle 54 kDa protein)
- unc-45 (UNC-45/Cro1/She4 central domain-containing protein)
- nmy-2 (Myosin-11)
- F49C12.12 (DUF1648 domain-containing protein;Ribonuclease kappa)
- act-1 (Actin-1)
- rho-1 (Ras-like GTP-binding protein rhoA)
- act-5 (Actin)
- ptc-1 (Protein patched homolog 1;SSD domain-containing protein)
- noah-2 (PAN domain protein)
- nmt-1 (Glycylpeptide N-tetradecanoyltransferase;putative glycylpeptide N-tetradecanoyltransferase)
- vha-4 (V-type proton ATPase 21 kDa proteolipid subunit c'')
- snr-1 (Small nuclear ribonucleoprotein Sm D3)
- tba-1 (Tubulin alpha chain)
- osgn-1 (FAD/NAD(P)-binding domain-containing protein;Oxidative stress induced growth inhibitor homolog osgn-1;Pyr_redox_2 domain-containing protein)
- copb-1 (Coatomer subunit beta)

Gene set: multiple nuclei oocyte WBPhenotype:0001955
